# PMC4002480-pone.0095987.s003.xlsx-Nuclear ERE-Dependent E2 Genes-Down Regulated With Estrogen

Organism: Homo sapiens
Source: Enrichr library Rummagene signatures
Set type: gene sets mined from supplementary tables of open-access papers
Resource: https://rummagene.com/

Labelled down (535):
AAAS, AAMP, ABCA7, ABCC9, ABHD14B, ACAD9, ACD, ACTG2, ADAMTS2, ADAMTS7, ADAMTSL1, ADGRA2, ADM, ADORA2B, ADRB2, AEBP1, AGBL3, AGFG2, ALDH16A1, ALX1, AMER1, AMPD2, ANTXR2, ANXA1, AP4M1,
APEH, ARAP1, ARHGAP31, ARHGEF40, ARL14, ARL4D, ARR3, ASB1, ASPHD2, ASTE1, ATF7IP, ATP10A, ATP10D, AUTS2, B3GALNT2, B4GALT7, BARD1, BAX, BCAR3, BCKDK, BICD1, BRD4, BRPF1, BTBD3, C1GALT1,
CAMK1, CARMIL2, CAVIN2, CBR1, CBR3, CCDC121, CCDC137, CCDC181, CCND3, CD200, CD320, CDC14A, CDH10, CDH6, CDIPT, CDK6, CDKL5, CEMIP2, CENPL, CENPM, CEP170, CEP85L, CES3, CILK1, CLDN11,
CLDN14, CLPB, CLSTN3, CNKSR3, CNOT12, CNPPD1, CNTNAP1, COL1A2, COL3A1, COMT, COPS7A, CORO1B, CPSF4, CREB1, CSNK2B, CTBP1, CTH, CXCL12, CYP4F11, CYP4F12, CYP4F2, DCAF17, DCP2, DCUN1D3, DDX20,
DDX54, DGCR8, DHRS13, DKK2, DMTF1, DNAH3, DNM1, DNM3, DOK1, DPM3, DUSP11, DUSP14, DUSP6, DXO, DZIP1L, E2F4, EDA2R, EFNB2, EHD3, EIF4EBP1, ELK1, ELL2, EML2, ENC1, ERAL1,
ESM1, ETV5, EVA1A, EXPH5, FAAP100, FAM120C, FAM131A, FAM171B, FAM193B, FAP, FAS, FBLN2, FBXL19, FBXL2, FBXW7, FDXR, FEM1B, FGF1, FGFR1OP2, FHL3, FILIP1, FKRP, FLRT3, FOXD1, FOXJ2,
FRMD4B, FRS3, FURIN, FXYD5, FZD2, FZD7, GABBR1, GALNT13, GAMT, GAN, GANAB, GCLC, GDF6, GDNF, GEMIN4, GET3, GLUL, GMNC, GMPPB, GOPC, GPR87, GPX1, GSS, GSTK1, GTF3C5,
GYS1, H2BC11, H2BC13, HAND2, HBEGF, HDAC5, HDAC7, HHEX, HHIP, HIPK3, HIRIP3, HIVEP2, HLX, HMGA2, HOMER1, HOXA1, HOXB2, HOXC6, HSPA1B, HTR1D, IER2, IER5, IGSF8, IL33R, IL6,
ING2, INO80D, INPP5D, IPO4, IRAK2, IRGM, ITGA5, ITPRIPL2, IVNS1ABP, JMJD1C, KANSL2, KAT2A, KAT8, KATNB1, KCNE4, KCNJ2, KCNN2, KDM6A, KDR, KDSR, KIAA1217, KIRREL1, KLF14, KLF2, KLHL9,
KMT2E, KRT33A, KXD1, L1CAM, LDLRAD4, LDOC1, LIG3, LIMD2, LIMK2, LIPT2, LMF2, LMNA, LONP1, LPCAT4, LRRTM2, LSM10, LUZP1, LYPLA2, LYSMD1, MAB21L1, MACF1, MACIR, MAEA, MAN1B1, MAP1A,
MAP2K3, MAP3K6, MAST4, MAU2, MECOM, MED15, MED22, MEST, MGA, MICA, MICB, MICU3, MMP3, MMS19, MOV10, MPP7, MRPL23, MRTFA, MSANTD3, MSL2, MSMO1, MTAP, MTMR4, MVK, MYBBP1A,
MYCT1, MYOCD, MYORG, NAA38, NAGPA, NAP1L5, NAPA, NAT10, NCLN, NCOA7, NDEL1, NDUFA11, NDUFA13, NDUFA3, NDUFAF3, NDUFB11, NDUFB7, NEDD1, NFYC, NLE1, NMD3, NME4, NOC4L, NR4A2, NTF4,
NUAK2, NUDT10, NUDT11, OGDH, OLR1, ORAI2, OSR1, OVCA2, OXLD1, OXTR, P3H1, PACS1, PAK3, PALM2AKAP2, PAPPA, PARVB, PC, PCBP4, PCDH10, PCDHGA10, PCDHGB7, PCDHGB8P, PCLO, PCOLCE, PCSK9,
PDCD1LG2, PEG10, PFKL, PGM2L1, PHF12, PHF3, PIK3CD, PLAG1, PLBD2, PLEKHG4, PLEKHM2, PLPP3, PLPP4, PLTP, PNP, POLD2, POLM, POM121, POM121B, POM121C, POSTN, PPM1D, PPP1R15B, PREX1, PRKAR1B,
PRPF40B, PRRG1, PRSS35, PTCH1, PTGES2, PTPN12, PUM3, PYCR1, PYCR3, QRFPR, RAB23, RAB33B, RABAC1, RAD51D, RAPGEF2, RASA1, RASGEF1B, RAVER1, RBCK1, RBM14, RBM14-RBM4, RFX7, RGS5, RHOBTB2, RIMKLB,
RIN2, RNASEH2A, RNASEH2C, RNF169, RNF187, RNF38, RNMT, RPTOR, RRAD, RRP1, RRP7A, RRP7BP, RSF1, RTL5, RTL8A, RTL8B, RTL8C, RTN1, RUBCN, RUNDC1, RUNX1T1, RUNX2, SAC3D1, SAP30, SART1,
SASH1, SCAMP3, SCAND1, SCAP, SCUBE3, SERPINH1, SETMAR, SGTB, SH3BGRL2, SHOX2, SIPA1L3, SLAIN2, SLC19A2, SLC25A11, SLC25A38, SLC39A13, SLC39A8, SLC60A2, SLFN11, SLFN13, SLIT3, SLITRK1, SLITRK3, SLITRK6, SMARCD1,
SMG9, SMTN, SNX18, SPICE1, SPP1, SPRN, SQLE, SRGAP2, SSR4, STX4, STX6, SUCO, SYMPK, SYVN1, TADA3, TAGLN3, TBCB, TBCCD1, TBCD, TCEAL7, TEAD4, TENT5B, TFAP4, TFPI2, TGFBI,
TGFBR2, TGIF1, THTPA, THUMPD2, TIGD2, TMCC1, TMEFF2, TMEM100, TMEM141, TMEM147, TMEM161A, TMEM170B, TMEM60, TMX4, TNC, TNF, TNFAIP6, TNFRSF21, TNFSF18, TRAF7, TRAFD1, TREX1, TRIB1, TRIM21, TRIM56,
TRIM59, TRPV2, TSHZ3, TSPO, TSPYL5, TTC39B, TTPAL, TUFT1, TYRO3, UBASH3B, UBXN6, UCK1, UCKL1, UGCG, URB1, USP27X, USP51, VGLL4, VIT, VWA5A, WDFY2, WDR37, WDR4, WDR83, WHR1,
XDH, YARS2, ZBED5, ZBTB2, ZBTB8B, ZEB1, ZEB2, ZFAND5, ZFP28, ZFP30, ZFP36L1, ZFP41, ZKSCAN8, ZNF107, ZNF208, ZNF213, ZNF235, ZNF275, ZNF280C, ZNF319, ZNF420, ZNF483, ZNF516, ZNF518B, ZNF593,
ZNF608, ZNF623, ZNF697, ZNF729, ZNF780A, ZNF780B, ZNF91, ZNF99, ZSCAN22, ZSCAN25

Study: PMC4002480
